Phenotype: absent cerebellum
Species: Mus musculus
Database: Mouse Genome Informatics, Mammalian Phenotype annotations of single-gene genotypes
Description: missing the part of the metencephalon that lies in the posterior cranial fossa dorsal to the pons and medulla that is concerned with the coordination of movement
Identifier: MP:0000850
Synonyms: absence of cerebellum
Parent terms: is a abnormal cerebellum morphology

Genes whose perturbation gives this phenotype (12):
- Zfp423 (zinc finger protein 423): Zfp423<tm1Reed>/Zfp423<tm1Reed> PMID:17524391
- Zic3 (zinc finger protein of the cerebellum 3): Zic3<tm1Bca>/Zic3<tm1Bca> PMID:11959836; Zic3<tm1Bca>/Y PMID:11959836; Zic3<tm1Bca>/Zic3<+> PMID:11959836
- Gbx2 (gastrulation brain homeobox 2): Gbx2<tm1.1Mrt>/Gbx2<tm1.1Mrt> PMID:9247335; Gbx2<tm1.1(cre/ERT2)Jyhl>/Gbx2<tm1.1Mrt> PMID:19279136
- Cbll: Cbll<Tg(Alb-KL)7-2Mhos>/Cbll<Tg(Alb-KL)7-2Mhos> PMID:16039563
- Fgf8 (fibroblast growth factor 8): Fgf8<tm1.1Mrt>/Fgf8<tm1.1Mrt> PMID:9462741; Fgf8<tm1.1Mrt>/Fgf8<tm1.2Mrt> PMID:9462741
- En1 (engrailed 1): En1<tm1Alj>/En1<tm1Alj> PMID:7925010
- Pax2 (paired box 2): Pax2<tm1Mbu>/Pax2<tm1Mbu> PMID:10934015; Pax2<1Neu>/Pax2<1Neu> PMID:8943028
- Lmx1b (LIM homeobox transcription factor 1 beta): Lmx1b<Icst>/Lmx1b<Icst> PMID:24809698
- Ptf1a (pancreas specific transcription factor, 1a): Ptf1a<tm1Pkwe>/Ptf1a<tm1Pkwe> PMID:15543146
- Phgdh (3-phosphoglycerate dehydrogenase): Phgdh<tm1.1Shfu>/Phgdh<tm1.1Shfu> PMID:14645240
- Sp8 (trans-acting transcription factor 8): Sp8<tm1Aman>/Sp8<tm1Aman> PMID:14597661
- Wnt1 (WNT family member 1): Wnt1<tm1Mrc>/Wnt1<tm1Mrc> PMID:2202907; Wnt1<tm1Brd>/Wnt1<tm1Brd> PMID:2205396
